Gene set: Marburg hemorrhagic fever
Species: Homo sapiens
Database: Enrichr library Rare Diseases AutoRIF Gene Lists
Set type: genes associated with a disease
Resource: https://amp.pharm.mssm.edu/geneshot/

Genes (195):
ABO, ADO, AFP, AGO2, AGT, AIF1, ANG, APC, APCS, APOBEC3G, ARC, AXL, BAD, BAG3, BCL2, BID, BOLL, BST2, C2, C6, C7, CA2, CAPS, CASP3, CBLIF,
CCL2, CCL3, CCL4, CCR1, CD14, CD163, CD19, CD200, CD3D, CD4, CD40, CD44, CD63, CD68, CHAD, CIC, CLMP, COIL, COMT, CPB1, CTLA4, CTSL, CX3CL1, CX3CR1, CXCL10,
CXCR6, DDO, DPP4, DPT, DSG1, DSG3, EHF, ERH, EXT1, F8, FAS, FASLG, FAU, FGF10, FGFR2, FLT1, FOXP3, FRY, FURIN, FUS, GALE, GAN, GAS6, GATA3, GEM,
GFAP, GP2, GPI, GSDMB, HABP2, HAVCR1, HEBP1, HP, HSPA1B, HSPA5, ICAM3, ICOS, IDE, IFIT1, IFNAR1, IKBKB, IL10, IL1RN, IL33, INHA, INS, IQGAP1, IRF1, IRF2, IRF3,
IRF5, IRF7, IRF9, ITCH, JAK1, KEAP1, KIT, KL, KRT5, KY, LAMP1, LCN2, MAG, MAL, MARCO, MARS1, MAVS, MBP, MGA, MIF, MIP, MPI, MSC, MVD, MX2,
NEDD4, NFE2L2, NGF, NPC1, NPC2, NPS, NPY, OMP, ORAI1, ORMDL3, OSBP, PAH, PDCD1, PDF, PDGFB, PGF, PIKFYVE, PIM1, PIP, POLE, POR, PPAT, PPP1R15A, PRKN, PTGS2,
PVR, RAB11A, RAN, REN, RHO, RHOD, RIGI, SAMHD1, SARS1, SCD, SELL, SFN, SIGLEC1, SMS, SP4, SRI, STAR, STAT1, STAT2, STAT3, STIM1, TANK, TAT, TBK1, TERT,
TF, TG, TLR4, TLR7, TMPRSS2, TNF, TNFRSF14, TNFRSF21, TNFSF13, TRADD, TRBV14, TREM1, TRIO, TSG101, TYK2, TYRO3, TYROBP, VAPA, VIM, VIP
